Organism: Drosophila melanogaster
Source: FlyEnrichr library GO Biological Process GeneRIF Predicted zscore
Set type: genes predicted for the term from their co-expression with genes already linked to it

Genes (66):
- Ref1 (RNA and export factor binding protein 1)
- mtTFB2 (mitochondrial transcription factor B2)
- kuk (kugelkern)
- ebi (ebi)
- ix (intersex)
- slx1 (nuclease slx1)
- Nek2 (Nek2)
- wls (wntless)
- gammaTub23C (gamma-Tubulin at 23C)
- hpo (hippo)
- ZIPIC (Zinc-finger protein interacting with CP190)
- Kdm4A (Lysine demethylase 4A)
- Dcp-1 (Death caspase-1)
- Hel25E (Helicase at 25E)
- tgo (tango)
- Apc2 (Adenomatous polyposis coli 2)
- Su(H) (Suppressor of Hairless)
- MRG15 (MORF-related gene 15)
- Aps (Aps pyrophosphatase)
- sub (subito)
- Sce (Sex combs extra)
- PQBP1 (Poly-glutamine tract binding protein 1)
- fu (fused)
- CoRest (CoRest)
- asun (asunder)
- pea (peanuts)
- Cdc6 (Cell division cycle 6)
- SuUR (Suppressor of Under-Replication)
- mof (males absent on the first)
- His2Av (Histone H2A variant)
- smo (smoothened)
- polo (polo)
- Cul1 (Cullin 1)
- CycC (Cyclin C)
- pnut (peanut)
- Ptp61F (Protein tyrosine phosphatase 61F)
- mbt (mushroom bodies tiny)
- Ada3 (transcriptional Adaptor 3)
- atms (antimeros)
- Bub3 (Bub3)
- csul (capsuleen)
- Utx (Utx histone demethylase)
- Cbp80 (cap binding protein 80)
- Cp190 (Centrosomal protein 190kD)
- aph-1 (anterior pharynx defective 1)
- Septin5 (Septin 5)
- FLASH (FLICE-associated huge protein)
- Snr1 (Snf5-related 1)
- Drice (Death related ICE-like caspase)
- asl (asterless)
- Grip75 (Grip75)
- Prp40 (pre-mRNA processing factor 40)
- mod(mdg4) (modifier of mdg4)
- Gas41 (Gas41)
- Cdk1 (Cyclin-dependent kinase 1)
- Caf1-55 (Chromatin assembly factor 1, p55 subunit)
- YL-1 (YL-1)
- CSN3 (COP9 signalosome subunit 3)
- Atg5 (Autophagy-related 5)
- gro (groucho)
- Hmr (Hybrid male rescue)
- Su(var)3-9 (Suppressor of variegation 3-9)
- Kap-alpha3 (karyopherin alpha3)
- HDAC1 (Histone deacetylase 1)
- Spc25 (Spc25)
- borr (borealin-related)

Gene list: blastoderm segmentation (GO:0007350)
